Disease: ADULT syndrome
Species: Homo sapiens
Database: Rat Genome Database disease ontology annotations
Description: A syndrome that is characterized by light pigmentation with excessive freckling, sparse hair involving the scalp and axilla, lacrimal duct stenosis or atresia, onychodysplasia, hypodontia or early loss of permanent teeth, athelia or hypoplastic nipples, and breast hypoplasia, has material basis in heterozygous mutation in the TP63 gene on chromosome 3q28.
Identifier: DOID:0050601
Synonyms: acro-dermato-ungual-lacrimal-tooth syndrome; pigment anomaly ectrodactyly hypodontia; propping Zerres syndrome
Parent terms: is a tooth agenesis; is a autosomal dominant disease; is a pigmentation disease; is a lacrimal duct obstruction; is a ectodermal dysplasia; is a Malformed Nails; is a Congenital Limb Deformities
Evidence codes: EXP inferred from experiment; IAGP association of genotype and phenotype

Genes annotated directly (1):
- TP63 (tumor protein p63): EXP from CTD; IAGP from ClinVar; IAGP from OMIM; 8 more
